GO0006778 porphyrin containing compound metabolic process
Homo sapiens, miEAA, miRWalk GO mature

microRNAs (29):
- hsa-miR-25-3p
- hsa-miR-484
- hsa-miR-124-3p
- hsa-miR-423-3p
- hsa-let-7b-5p
- hsa-miR-30c-5p
- hsa-miR-16-5p
- hsa-miR-1301-3p
- hsa-miR-26b-5p
- hsa-miR-186-5p
- hsa-miR-937-3p
- hsa-miR-17-5p
- hsa-miR-128-3p
- hsa-miR-15b-5p
- hsa-miR-29b-2-5p
- hsa-miR-335-5p
- hsa-miR-1-3p
- hsa-miR-222-3p
- hsa-miR-142-3p
- hsa-miR-19b-3p
- hsa-miR-98-5p
- hsa-miR-375-3p
- hsa-miR-30a-5p
- hsa-miR-196a-5p
- hsa-miR-148b-3p
- hsa-miR-10b-5p
- hsa-miR-122-5p
- hsa-miR-361-5p
- hsa-miR-92b-3p
